# ectopic digits

Organism: Mus musculus
Source: Mouse Genome Informatics, Mammalian Phenotype annotations of single-gene genotypes

positional abnormality of a digit

Genes whose perturbation gives this phenotype (7):
- Dkk1 (dickkopf WNT signaling pathway inhibitor 1): Dkk1<tm1Lmgd>/Dkk1<tm1Lmgd> PMID:11702953
- En1 (engrailed 1): En1<tm1Alj>/En1<tm1Alj> PMID:8684466
- Lrp4 (low density lipoprotein receptor-related protein 4): Lrp4<mitt>/Lrp4<mitt> PMID:17119023; Lrp4<mte>/Lrp4<mte> PMID:17119023
- Tmem107 (transmembrane protein 107): Tmem107<schlei>/Tmem107<schlei> PMID:22698544
- tu (toe-ulnar): tu/tu
- Wdr19 (WD repeat domain 19): Wdr19<twto>/Wdr19<twto> PMID:22228095
- Zbtb16 (zinc finger and BTB domain containing 16): Zbtb16<tm1Ppp>/Zbtb16<tm1Ppp> PMID:10835630; Zbtb16<7t>/Zbtb16<7t> PMID:20338044

Identifier: MP:0000568
Synonyms: heterotopic digits
Parent terms: is a abnormal digit morphology
